Organism: Sus scrofa
Source: Gene Ontology annotations
Aspect: cellular component
Evidence codes: IBA biological aspect of ancestor; IEA electronic annotation

Genes annotated directly (2):
- BRD1 (bromodomain containing 1): part of, IEA
- KAT7 (lysine acetyltransferase 7): part of, IBA; IEA

GO term: histone H3-K14 acetyltransferase complex
A protein complex that can catalyze the acetylation of lysine at position 14 in histone H3.
Identifier: GO:0036409
Synonyms: H3-K14 histone acetyltransferase complex; histone acetyltransferase complex (H3-K14 specific); histone H3 Lys 14 (H3K14) acetyltransferase complex; histone H3K14 acetyltransferase complex
Parent terms: is a H3 histone acetyltransferase complex; is a nuclear protein-containing complex
